Organism: Homo sapiens
Source: Enrichr library Jensen COMPARTMENTS
Set type: proteins located in a subcellular compartment
Resource: http://compartments.jensenlab.org/

Genes (24):
MYH10, SHROOM1, MYL11, MYH11, MYL3, MYH9, SHROOM4, TRIM32, MYH13, MYH2, MYH4, TTN, MYH1, MYL12B, MYH7, MYOM1, MYH8, MYL9, MYL5, MYH6, MYH14, MYL6B, MYH3, MYL1

Gene list: Myosin II complex
